MP_INCREASED_INTERLEUKIN_2_LEVEL
Mus musculus, MSigDB 2026.2.Mm, Mammalian Phenotype Ontology

increase in the amount of a soluble substance elaborated by antigen- or mitogen-stimulated T-cells which induces DNA synthesis in naive lymphocytes

Exact source: MP:0014846

Members (10):
- Cd44 (CD44 antigen)
- Il10 (interleukin 10)
- Il10ra (interleukin 10 receptor, alpha)
- Itgal (integrin alpha L)
- Mta2 (metastasis-associated gene family, member 2)
- Nod2 (nucleotide-binding oligomerization domain containing 2)
- Pip4k2c (phosphatidylinositol-5-phosphate 4-kinase, type II, gamma)
- Prap1 (proline-rich acidic protein 1)
- Rnf128 (ring finger protein 128)
- Tnk2 (tyrosine kinase, non-receptor, 2)
